Organism: Homo sapiens
Source: Harmonizome dataset DisGeNET Gene-Disease Associations
Set type: disease
Association: gene-disease associations curated from genetic association studies
Measurement: genetic association by data aggregation from genome-wide association and other genetic association studies

Genes (57):
AGO2 ANXA1 ANXA2 AOC3 ARSA ATG16L1 BGLAP C1R C3 CAMP CAT CCN6 CD274 CDCA5 CDK5R1 CXCL8 DAG1 ENPEP F2 FCN2 FN1 GCHFR GSN HPD HSPD1
IDO1 IFNG IL10 IL10RA IL12A IL12B INS IRF5 IRGM LAMP3 LOC105375355 LSAMP LYZ MBP MNAT1 MYD88 NOD2 NT5C3A NTM PHGDH PTGS2 RELA SGSM3 SLC11A1 SLC22A4
SLC30A10 SLC30A8 ST18 TF TLR2 TLR4 VSX1

Gene list: Paratuberculosis
Link: https://www.disgenet.org/browser/0/1/0/C0030524
